# MICHLER'S KETONE

Organism: Homo sapiens
Source: DGIdb

Targets (9):
- AHR (aryl hydrocarbon receptor): DTC
- ALDH1A1 (aldehyde dehydrogenase 1 family member A1): DTC
- APOBEC3F (apolipoprotein B mRNA editing enzyme catalytic subunit 3F): DTC
- APOBEC3G (apolipoprotein B mRNA editing enzyme catalytic subunit 3G): DTC
- AR (androgen receptor): DTC
- ATAD5 (ATPase family AAA domain containing 5): DTC
- GMNN (geminin DNA replication inhibitor): DTC
- IDH1 (isocitrate dehydrogenase (NADP(+)) 1): DTC
- TP53 (tumor protein p53): DTC
